# ZNF692 (zinc finger protein 692)

Organism: Homo sapiens
Source: ChEA3 tissue library, hematopoietic
Content: genes co-expressed with the factor in samples of this tissue

Co-expressed genes (300):
F10, RP11-735A19.3, BP-2168N6.1, PRYP4, RP11-162O12.1, OR7D1P, TPM3P3, HELT, TPD52L3, RP11-570J4.2, OR11G1P, RP11-480G7.3, RP3-425C14.7, DCLK1, OR5W1P, RP3-358H7.1, CTC-461H2.2, MAGEA11, CHCHD2P7, VN1R7P, OR4A42P, RP11-626I20.2, OR4A5, LONRF2P1, RP11-29O6.2,
TOMM22P4, RP11-290L1.7, OR5D17P, RP11-131J4.12, RP11-77K12.7, SSX9P, CICP20, RP11-322D14.1, OR4A10P, PRYP3, SSX2, CDK5RAP3, RP11-359I18.1, TEKTIP1, SKOR2, SSX6P, RP11-709P2.1, OR4A41P, UBTFL1, EPS15P1, OFD1P11Y, CBX1P5, RP11-798K23.3, RP11-380D15.2, HTR3D,
CTB-78O21.1, ENPP7P12, OR4A1P, CICP27, CTD-2014B16.1, AQP5, BBOX1, SMLR1, TAS2R20, EIF1P6, GPAT3, KLHL40, OR8K5, RP11-343B22.2, CTDSP1, C18orf63, RPSAP50, RP11-144G6.13, TENT4A, RP11-414H17.2, APOOP2, RP11-548K12.12, CYP51A1P1, RP5-854E16.2, RP11-1E1.2,
TOPAZ1, ERHP2, SLC30A3, RPSAP7, FAT1P1, FNDC9, AGGF1P4, ZNF577, COX5AP2, SSX2B, OR4A40P, CTD-2033D24.2, AL031601.5, POLD4, RP11-312A15.3, SEPTIN10P1, OR4A45P, KCNB2, OR2X1P, RP11-1319K7.1, RP11-195E2.2, RP11-646I19.1, PIGK, FAM20A, AC015922.5,
PIGFP1, ZNF736P2Y, SPINK9, KRT18P66, FBXW7, CCL26, PAXIP1, AIMP1P1, COA5, HMGN1P20, BTBD10P1, SHBG, PDCD5P2, AC007559.1, TSSK3, UBR1, HAPLN2, CRIPTOP6, TUBAP1, RP4-809F18.1, ARIH1, KDM4A, RP11-529F4.1, CH17-60O17.6, CELSR2,
GALNT2, RNF187, LHCGR, ISM2, GS1-44D20.1, PXDNL, MLX, PRELID1P4, SEPTIN14P19, KIAA1191, RP11-700P18.1, FBLN5, AC006026.1, RP11-12J10.3, NFRKB, RP11-566K19.12, SLC28A1, GFRA3, PLCB2, RP11-531F16.3, FAM229A, PAH, AP2A1, PFKFB3, IFFO1,
AC108925.1, IGHV3-32, UBE2D3, PCSK4, UBBP5, ISLR2, TRIM16, HMGN1P35, LRRC37A4P, USP48, RP11-114G11.3, RP11-409K15.1, CALCR, RP11-241F15.9, ACTL6B, IL1B, DNASE1L2, F2R, NRG4, C20orf204, DNAJA1P4, NPTX1, RP11-216M21.4, MTND2P9, DMAC2,
LBX2, KDELR1, SEMA3E, FBXO3, SLC35E2B, CEP192, HNRNPA1P32, H4C10P, GAPDHP51, ATP8B3, RNF139, ABHD12B, ADGRE5, CHRDL2, DDX46, AGR3, ARL6IP1P1, FZR1, TNIP3, GGT5, RANBP3, NEK5, CEP128, RASSF4, IGHV3-29,
ASRGL1, RP11-157L10.1, JCHAINP1, RP11-1275J23.3, ERI1, CDC37, ME2P1, TBC1D2, RP11-115A15.2, PSG3, RP11-927P21.5, ATP8A2P1, RPL7P32, RIOK3, RP11-438N5.2, PABPC1L2B, LHX2, HMGN1P17, MTA3, RP5-1121H13.1, RASEF, RPL19P11, B3GALNT2, RELB, GALR3,
TOB2, NOS2P3, RP4-576H24.2, RPL23AP41, CEP120, CITED4, GNG7, CPN1, RP11-97O12.3, SPA17, PHF14, ARPC1A, CYCSP32, RP11-676F20.2, TXNDC12, ERBB3, RUSF1, TBCAP2, ADAT3, RP11-506B6.7, NPTN, ZNF575, KCNK2, LRRC45, RAB1C,
C1orf87, FAM9A, PSG4, RP11-408I18.9, CAPN5, RPL39P, ITIH2, C4BPB, AP000343.1, NELL1, GRM5, EWSR1, PDE6C, RP11-345K20.2, CASP10, AC074141.1, HERC1, BLOC1S1, KIF3A, TCP11X1, RP11-466C23.5, FPR1, SGSM3, SLC26A11, RPL21P23,
ZAN, EML3, GPR137B, OR2M1P, ABCB11, RP11-492O8.1, NPM1P11, TMEM97P2, MTND1P33, CTD-3105H18.5, ZNRF2P1, USP20, RPS3AP53, AGFG1, HNRNPMP2, OR51B6, ARFGAP3, PRSS12, KRT8P13, PMS1, NKD2, RPL21P47, LHX3, CILK1, PPP1R36
